Ogden syndrome
Xenopus tropicalis, Alliance of Genome Resources disease annotations

A syndrome characterized by postnatal growth failure, severely delayed psychomotor development, variable dysmorphic features, and hypotonia and has material basis in X-linked recessive or X-linked dominant mutation in the NAA10 gene on chromosome Xq28.

Identifier: DOID:0050781
Synonyms: N-alpha-acetyltransferase; NATD; N-terminal acetyltransferase deficiency; OGDNS; X-linked malformation and infantile lethality syndrome
Parent terms: is a X-linked monogenic disease; is a syndrome; is a carbohydrate metabolic disorder; is a N Acetyltransferase Deficiency; is a Growth Disorders; is a Multiple Abnormalities; is a Developmental Disabilities; is a Psychomotor Disorders
Evidence codes: IEA electronic annotation

Associated genes (1):
- naa10 (N(alpha)-acetyltransferase 10, NatA catalytic subunit): implicated via orthology, IEA based on ARD1 (Sce), NAA10 (Hsa)
